Organism: Saccharomyces cerevisiae S288C
Source: Gene Ontology annotations
Aspect: biological process
Evidence codes: IGI genetic interaction; IMP mutant phenotype

Genes annotated directly (2):
- SSN3 (cyclin-dependent serine/threonine protein kinase SSN3): involved in, IGI with STE12 PMID:12520306; IMP PMID:12520306
- NFG1 (Nfg1p): acts upstream of or within, IMP PMID:32665277

Further genes annotated to more specific terms (15):
- DIG1 (Dig1p)
- DIG2 (Dig2p)
- FKH1 (forkhead family transcription factor FKH1)
- FKH2 (forkhead family transcription factor FKH2)
- IME4 (mRNA (N6-adenosine)-methyltransferase)
- KAR4 (Kar4p)
- MUM2 (Mum2p)
- NRG1 (transcriptional regulator NRG1)
- NRG2 (Nrg2p)
- SFL1 (Sfl1p)
- SIP4 (Sip4p)
- SLZ1 (Slz1p)
- SUT1 (Sut1p)
- SUT2 (Sut2p)
- VIR1 (Vir1p)

GO term: negative regulation of filamentous growth
Any process that decreases the frequency, rate or extent of the process in which a multicellular organism or a group of unicellular organisms grow in a threadlike, filamentous shape.
Identifier: GO:0060258
Parent terms: is a regulation of filamentous growth; is a negative regulation of growth
Regulates: negatively regulates filamentous growth
Child terms with annotated genes: negative regulation of filamentous growth of a population of unicellular organisms (15)
